Transcription factor: ZNF506 (zinc finger protein 506)
Species: Homo sapiens
Database: ChEA3 tissue library, lung
Content: genes co-expressed with the factor in samples of this tissue

Co-expressed genes (300):
RPS6KA5, RP11-307A17.2, ZNF493, KCNB1, CA5A, SLC35E3, ZNF562, ZNF793, ZKSCAN3, ZDHHC15, XKR4, MGAT4C, ZNF788P, CCDC122, CCDC30, FAM221A, ZNF519, MTO1, CYB5R5, HELB, MYLK3, ACOT11, EYS, ASB3, ZNF891,
ZNF37BP, C4orf36, CRYBB2P1, METTL21A, NIBAN3, LRRC57, MCF2L2, TTC7B, ASPA, ZNF445, KIF6, GPALPP1, RP11-10O17.1, NANOG, ZC3H11D, PCDHA4, C15orf40, FAM228B, ZNF471, PARP15, ZNF670-ZNF695, ZNF527, ZSCAN30, ADAMTSL3, TBC1D32,
PDE6A, RDH16, GADL1, GALR1, CHST12, RGMA, CFAP69, CCDC125, C4BPB, ACSF3, MTRFR, TCAF2, PGM5P2, HTN1, CLN5, KLHL33, TMEM212, INO80C, UNC80, INTU, AGO3, KIAA1328, LINC02898, AL023806.1, RP11-536C10.3,
APOL4, SULT1B1, ALG11, RP11-308D16.2, ODF2L, KIR3DX1, CYSLTR1, WTIP, TMEM182, LRRTM4, ABCC9, RP11-153M7.3, ACSM2A, EFCAB3, GSG1, KPNA5, RP11-192H23.4, SERPINA10, CYP3A5, ERVW-1, NXNL2, HINFP, OPHN1, FGF13, GYG2P1,
DPY19L2P2, RASEF, RILPL2, CYB5R4, L2HGDH, HERC2P8, LDHAL6CP, HERC2P5, ABCA9, AC008072.1, GLIPR1L2, SPATA6L, GNRHR2, CFAP92, STK33, SCART1, RP1-76C18.1, FSIP2, MIPOL1, NEGR1, SPTLC3, RAD51D, CCDC169, ORC4, MYO15A,
FAM241A, CYP46A1, GTF2IP13, RP5-1000K24.2, MAB21L3, FAM47E, XKR9, MROH7, ATP10B, HTRA4, TPH2, SHC4, LCLAT1, ANKLE1, ATXN3, CFAP54, TBC1D8B, ATP9B, HNRNPA1P54, EPPIN, CACNB4, FBXO15, RP11-9J18.1, RP11-47I22.4, OR4A14P,
REXO1L1P, ZNF26, UTS2B, ABRAXAS1, ZBTB8B, NPFFR1, BBS5, FRK, POTEC, ATP6V0A2, MED9, WDPCP, SPINK9, RP11-111M22.2, AP002962.1, NOPCHAP1, SPP2, IGFL4, CHRNA7, C2CD3, BLOC1S6, ZNF850, CECR7, TCEANC2, ZNF844,
ZNF426, SRD5A1, TOGARAM2, TRIM73, GRIN2B, SFXN2, AC073333.1, MYORG, TCTN1, PACRGL, CAPS2, DDHD1, RP11-74M13.4, CES3, B4GALNT2, USP33, TMEM45A, FTO, RP11-526A4.1, ZNF429, KIAA2012, SLCO1A2, DYNAP, DUX4L26, PEAK1,
ADAM32, CT476828.20, STK3, RP11-402K9.1, AP1M1, SLC38A9, SLC22A25, SLC2A5, EFCAB6, ZNF383, RP1L1, CTD-2554C21.2, TEX9, CHP2, ACSM2B, SHISA9, COL28A1, CCDC90B, EPB41L4A, PPIP5K2, ZNF556, TECRL, SHPRH, CT476828.21, CT476828.5,
DRAXIN, HLA-L, A1BG, REDIC1, RPAP2, ZNF667, NOS1, IGHVII-30-43, KCNK6, ANKRD20A3P, SCD5, CDH8, FBXL20, UNC13C, HTN3, NEDD4, DUX4L19, TTC34, CCDC144A, GABPB2, RP11-749H20.3, PEX26, SKINT1L, ASTN2, PUS7L,
FRRS1L, CTC-281F24.3, AC008132.13, RP11-484L7.2, ZNF8, PGBD2, MPV17L, KCNC4, ZNF124, CATSPER2, LRTM3, PKD1L2, RASGRP3, TSSC2, CA5B, KLF8, STARD8, UGT8, SLC27A5, C2orf81, SLC14A2, ZNF568, TCF23, TBCK, GK5,
ANKRD20A8P, ZNF200, TAF8, THUMPD1, GOLGA8R, PATE4, ADH4, OPRD1, CEP43, FOXD4L5, FAM153B, DCDC1, CNKSR3, OR7E94P, NAALADL2, ALPK1, ADCY2, CCDC144BP, IYD, PDE12, ACBD7, HYKK, SLC9A4, ZNF713, REV3L
